microRNA: mmu-miR-675-3p
Species: Mus musculus
Database: DIANA-TarBase v9

Targets supported by HITS-CLIP (300):
1110002E22Rik, Abcb7, Abce1, Abhd17b, Abi1, Acin1, Acsl3, Actn2, Adamtsl3, Agl, Ago2, Ankrd17, Ap1b1, Ap2b1, Apc, Arhgap32, Arhgef10l, Arid2, Ascc3, Atp2a2, Atp5mc3, Atxn2, B4galt6, Bcl2l2, Bltp2,
Brd3, Cacna1s, Calm1, Camk2d, Capn15, Ccdc80, Cd44, Cep350, Cggbp1, Chpf2, Cic, Ckap5, Clip1, Cltc, Cnot12, Cnot6l, Cog6, Col12a1, Copb1, Cops5, Cox4i1, Cs, Csnk1a1, Cux1, Cyfip1,
Cyld, Dbt, Ddi2, Ddr1, Dgcr8, Dgkd, Dipk1a, Dipk2a, Disp1, Dnmt3a, Dnttip2, Dusp10, Dync1i2, Dynll1, Ebf1, Ecpas, Edem3, Egr3, Eif3l, Eif4a2, Enah, Epb41l1, Epg5, Errfi1, Eya1,
Far1, Fermt2, Fgfr1, Fndc3a, Foxo3, Frmd6, Fth1, Fxr1, Fzd2, Galnt1, Ggnbp2, Glce, Gna13, Gpd2, Gpsm2, Grap, Gsk3b, Gulp1, Gyg1, Hadh, Hectd1, Hif1a, Hmbs, Hmgxb4, Hnrnpul2,
Hoxc5, Hs6st1, Hspa2, Iars1, Ifngr2, Ing4, Ing5, Ino80, Ipo5, Ipo7, Itgb5, Itprid2, Jam3, Jarid2, Kctd21, Kif1c, Klf7, Kmt2d, Kmt2e, Krtcap2, Lin7c, Lmod2, Lpcat3, Lrrcc1, Macroh2a1,
Maml1, Map2k7, Marchf5, Marchf6, Mef2c, Mob1a, Mob1b, Mosmo, Mphosph8, Mrpl16, Mrpl3, Msh6, Mss51, Mtf1, Mtx1, Mycbp2, Myo18a, Myot, Nap1l1, Ncoa6, Nedd4, Nfat5, Nipbl, Nop58, Nr1d2,
Nrip1, Nsd2, Pafah1b1, Papola, Pbdc1, Pcdh19, Pdik1l, Pdp1, Pgd, Pigc, Pitpna, Pkn1, Plekhb2, Plekhh1, Plpp1, Popdc3, Ppard, Ppfibp1, Ppp1cb, Ppp1r14b, Ppp3ca, Ppp4r3a, Ppwd1, Prepl, Prkx,
Psmd2, Ptpn3, Ptprk, Rab3gap2, Rad54l2, Ralgapa1, Ralgapb, Rapgef6, Raph1, Rasal2, Rdh10, Rdx, Repin1, Rest, Retreg1, Rev3l, Rfx7, Rhobtb1, Rhot1, Rlf, Rnf103, Rnf111, Rnf214, Rnmt, Rrbp1,
Rrm2, Rsbn1, Rsrp1, Rtf1, Rtn4, Ryr1, S2bpcox16, Samd4, Samd8, Scyl2, Sec24a, Sec63, Sema3d, Senp6, Senp7, Setd7, Sgpl1, Slc30a1, Slc39a10, Smc1a, Smg7, Snrnp27, Socs7, Sos1, Sp1,
Sp3, Spast, Spata2, Spen, Sppl3, Sptan1, Srsf11, St13, Stag2, Stim2, Stk11, Stk35, Sulf1, Supt16, Suz12, Syncrip, Synj1, Tab3, Tbc1d19, Tbl1xr1, Tcp1, Tead1, Tent4b, Tet3, Tgfbr1,
Tgs1, Thoc2, Tjp1, Tmem87b, Tmem94, Tmsb4x, Tnrc6a, Tnrc6b, Tns1, Tns3, Tpp2, Traf7, Trappc10, Trps1, Tspan4, Ttc17, Ttn, Uaca, Ubap2l, Ube2r2, Ube2s, Ubr2, Ubtd1, Unk, Usf3,
Usp24, Usp34, Usp42, Usp47, Utrn, Vangl2, Vezf1, Vps35, Washc4, Ylpm1, Yme1l1, Ythdc1, Ythdf2, Zbtb20, Zeb2, Zfhx3, Zfhx4, Zfp207, Zfp275, Zfp652, Zfyve1, Zmiz1, Zmym2, Zswim8, Zyg11b

Targets supported by Immunohistochemistry (2):
- Mitf (melanogenesis associated transcription factor)
- Tyr (tyrosinase)

Targets supported by Luciferase Reporter Assay (1):
- Smad5 (SMAD family member 5)
